Organism: Homo sapiens
Source: ChEA3, ARCHS4 co-expression library
Content: the 300 genes whose expression follows the factor's most closely across public RNA-seq samples

Co-expressed genes (300):
CSN2 CSN1S2AP LALBA CSN1S1 BTN1A1 CSN3 XDH CHRDL2 OLAH PRLR CA6 PIP TRPS1 PXMP4 IQANK1 EFHD1 MUC1 CLDN8 EHF ST14 MSANTD1 FABP3 LTF NECTIN4 TMEM184A
GRHL2 CIDEA GRK4 CEL SLC1A6 CPAMD8 FCSK PROM2 SOSTDC1 BNIPL RGS12 ABCC11 LURAP1L CCL28 ALDH3B2 BICDL2 GGT6 HTT RAB25 SLC30A2 CREB3L4 ERBB3 SRGAP3 TMEM132A MUC15
ZNF812P SACK1F AZGP1 SERPINA6 WTIP KRT19 ZNF713 SWSAP1 TJP3 FASN GATA3 CRACR2B LARGE2 SPINT1 SFXN2 TMC4 TFAP2C PADI2 MTHFD2P1 EPN3 HCAR1 CRPPA IL10RB IRX3 TCF23
VDR B4GALT1 PRR27 ZNF969P STAC2 MGP KCNK2 ELAPOR1 ESRP2 HID1 GRHL1 PER2 TMPRSS13 HAUS8 GRAMD2A RAB3D ZNF543 CLDN3 MAPK13 MANSC1 ESRP1 ARRDC1 PPP1R13L TC2N LIPK
CDH1 HFE NPFFR1 PTK6 PKD1L2 CHP1 BARX2 OR7D2 TP53I3 TMEM213 TLCD2 OLA1P3 KCTD3 ADGRD2 CELP ZNF814 NAALADL2 TRPM4 EMP2 MYLK3 IZUMO2 PTGR2 OCLN TMEM105 FAM221A
MPP7 DHTKD1 FBXL18 KIR3DX1 DEGS2 SULT2B1 ELMO3 GK5 SLC50A1 TSLIG3C CARD14 AIF1L SCNN1B SPDEF PDE11A STAP2 PCDHGA8 CHMP4C PPP5D1P CARMIL1 SPATA6L SYT8 ZNF774 MYORG CYP4Z2P
RPS6KA5 BCAS4 CLN3 AARD GPAT2 AP4S1 MPV17L NUDT19 SH2D3A PLPP2 WWC3 TRIM73 TRPV3 CYP27C1 CYB561 MOGAT3 SLC39A11 SSH3 TMEM266 SLC5A8 ZNF716 HOOK2 IL17RE TMEM139 TDRD5
VAV3 PLEKHD1 GTF2IP7 ZBTB42 ZBTB8B CANT1 ATP1A4 TTC39A F2RL3 JUP GSTO2 IL17RC CA5A HTN1 ASPA KIF6 NCMAP ARHGEF38 GALNT6 PLA2G4C CCDC125 CLMN LHFPL5 GTF2IRD2 MSN
CATIP SYNE4 NYAP2 ZNF793 FOXL2NB RHPN1 LPO ARSD ATP2C2 RDH13 U2AF2 PADI3 HSD17B2 SERINC2 SLC35A3 NOP9 KLC3 STPG1 PRR19 CCDC122 ZNF674 MARVELD3 C5AR2 SPIRE2 MORN3
IRX5 PDCD4 NXNL2 EFCAB6 RBBP8NL BSPRY AACS AQP5 PGR HIRA BDH1 KATNAL2 YBX1 RASEF ZNF556 AMD1P4 HYKK ARPIN ACOT11 GALR1 FAM228B CABP4 TMEM116 RERG CFAP69
CAMSAP3 SYCP2 STMND1 CNOT12 VWA1 CNKSR3 PLEKHH3 ZNF99 SLC25A16 LRRC74B DDR1 STK3 MRPS17P1 ACOXL ABHD11 CATSPERB CYP4F8 SH3YL1 PRSS8 PCDHA4 TMPRSS11BNL TMED4 PPP1R13B TPTE2P2 VTCN1
TMEM134 SLC52A1 CFAP221 SUOX USP5 CATSPERG ZNF385C EPHB3 OTUD6A SLC26A8 SOD3 EPPIN WDR82 CCDC30 XBP1 IAH1 SZRD1 EFCAB12 ISY1-RAB43 ACKR2 FAM227A GSE1 LMNB2 HYAL4 MYO15A

Transcription factor: ELF5 (E74 like ETS transcription factor 5)
